Gene list: emsy
Organism: Homo sapiens
Source: Harmonizome dataset GeneRIF Biological Term Annotations
Set type: biological term
Association: gene-biological term associations from literature-supported statements describing functions of genes
Measurement: association by literature curation

Genes (13):
- CAPN5 (calpain 5)
- HCFC1 (host cell factor C1)
- PAK1 (p21 (RAC1) activated kinase 1)
- RBP5 (retinol binding protein 5)
- AKT1 (AKT serine/threonine kinase 1)
- EMSY (EMSY transcriptional repressor, BRCA2 interacting)
- RAD51 (RAD51 recombinase)
- CCND1 (cyclin D1)
- ASH2L (ASH2 like, histone lysine methyltransferase complex subunit)
- MIR31 (microRNA 31)
- WDR5 (WD repeat domain 5)
- CCAR2 (cell cycle and apoptosis regulator 2)
- BRCA2 (BRCA2 DNA repair associated)
